microRNA set: ZDHHC19
Species: Homo sapiens
Database: miEAA, miRTarBase mature

microRNAs (1):
hsa-miR-335-5p
